Plasmodium CDK Pfmrk (Malaria Pfmrk)
Therapeutic Target Database, patented-recorded target

Gene: Malaria Pfmrk
Synonyms: Pfmrk; MO15-related protein kinase Pfmrk
Class: Kinase
EC number: EC 2.7.1.37
Function: Association of Pfmrk with human cyclin H (the cyclin partner for hCDK7) or Pfcyc-1 (a cyclin homologue in P. falciparum) stimulates kinase activity in vitro.

Drugs by highest clinical status
Patented: KENPAULLONE (inhibitor)
Investigative: WR-289010 (inhibitor); WR-080539 (inhibitor); 5-chloro-4-nitrothiophene-2-sulfonamide (inhibitor); Oxindole derivative (inhibitor); WR-203581 (inhibitor); WR-289009 (inhibitor); N-(2-aminoethyl)isoquinoline-5-sulfonamide (inhibitor); 2-chloro-N-(o-tolylcarbamoyl)benzamide (inhibitor); N'-(2-fluorobenzoyl)-2-naphthohydrazide (inhibitor); WR-190706 (inhibitor); 5-Nitro-1H-indole-2,3-dione (inhibitor); (E)-1-(4-Nitro-phenyl)-3-pyridin-2-yl-propenone (inhibitor); WR-089120 (inhibitor); 3-[3-(2-Hydroxy-ethoxy)-phenyl]-1H-quinolin-2-one (inhibitor); WR-289012 (inhibitor); WR-289016 (inhibitor); Thiophene sulfonamide (inhibitor); 2,5-dichloro-N-phenylthiophene-3-sulfonamide (inhibitor); 2,5-dichloro-N-p-tolylthiophene-3-sulfonamide (inhibitor); APIGENIN (inhibitor)
